MUC16 (Homo sapiens): relations recorded in curated interaction databases

MUC16 interacts with CEP170P1 (IntAct/BioGRID) [PMID 26496610]; EGFR (BioGRID) [PMID 28065597]; IGBP1 (BioGRID) [PMID 22939629]; LGALS1 (BioGRID/HPRD) [PMID 12615972]; MCM2 (BioGRID) [PMID 25963833]; MSLN (HPRD) [PMID 14676194]; NANOG (BioGRID) [PMID 26687479]; NGB (BioGRID) [PMID 31405213]; NR3C1 (BioGRID) [PMID 31182584]; POU5F1 (BioGRID) [PMID 26687479]; RAD21 (IntAct/BioGRID) [PMID 26496610]; SAR1B (BioGRID) [PMID 35844135]; TRIM25 (BioGRID) [PMID 29117863]; UBC (BioGRID) [PMID 23314748]; VIRMA (BioGRID) [PMID 29507755].